Organism: Mus musculus
Source: miEAA, miRWalk GO mature

microRNAs (14):
- mmu-miR-425-5p
- mmu-miR-181a-5p
- mmu-miR-362-5p
- mmu-miR-19b-3p
- mmu-miR-17-5p
- mmu-miR-124-3p
- mmu-miR-9-5p
- mmu-miR-149-5p
- mmu-miR-223-3p
- mmu-miR-24-3p
- mmu-miR-340-5p
- mmu-miR-30e-5p
- mmu-miR-26a-5p
- mmu-miR-15a-5p

microRNA set: GO0006888 er to golgi vesicle mediated transport
